Organism: Nakaseomyces glabratus CBS 138
Source: Candida Genome Database phenotype annotations

Genes whose perturbation gives this phenotype (1):
- CST6 (Cst6p): null, haploid, classical genetics, in the presence of fluconazole PMID:39714155

Phenotype: chemical compound accumulation: increased (ergosterol)
Parent terms: is a chemical compound accumulation: increased
